hypogonadotropic hypogonadism 1 with or without anosmia
Drosophila melanogaster, Alliance of Genome Resources disease annotations

A hypogonadotropic hypogonadism that has material basis in mutation in the KAL1 gene on chromosome Xp22.3, sometimes in association with mutation in another gene.

Identifier: DOID:0090094
Synonyms: ANOS1-RELATED CONDITION; HH1; hypogonadotropic hypogonadism 1 with or without anosmia (Kallmann syndrome 1); KAL1; Kallmann syndrome 1; Kallmann syndrome type 1, X-linked
Parent terms: is a X-linked recessive disease; is a Kallmann syndrome
Evidence codes: IEA electronic annotation

Associated genes (1):
- Kal1 (Kallmann syndrome 1): implicated via orthology, IEA based on ANOS1 (Hsa)
